GO term: negative regulation of epithelial to mesenchymal transition
Species: Macaca mulatta
Database: Gene Ontology annotations
Description: Any process that decreases the rate, frequency, or extent of epithelial to mesenchymal transition. Epithelial to mesenchymal transition where an epithelial cell loses apical/basolateral polarity, severs intercellular adhesive junctions, degrades basement membrane components and becomes a migratory mesenchymal cell.
Identifier: GO:0010719
Parent terms: is a regulation of epithelial to mesenchymal transition; is a negative regulation of cell differentiation; is a negative regulation of multicellular organismal process
Regulates: negatively regulates epithelial to mesenchymal transition
Child terms with annotated genes: negative regulation of cardiac epithelial to mesenchymal transition (2)
Aspect: biological process
Evidence codes: IBA biological aspect of ancestor; IEA electronic annotation; ISS sequence or structural similarity

Genes annotated directly (2):
- USF3 (upstream transcription factor family member 3): involved in, IBA; IEA
- HPN (hepsin): involved in, ISS; IEA

Genes annotated directly: involved in, IEA (27):
- SFRP2 (secreted frizzled related protein 2)
- SPRED1 (sprouty related EVH1 domain containing 1)
- SPSB3 (splA/ryanodine receptor domain and SOCS box containing 3)
- ZNF750 (zinc finger protein 750)
- EPHA4 (EPH receptor A4)
- NKX2-1 (NK2 homeobox 1)
- LDLRAD4 (low density lipoprotein receptor class A domain containing 4)
- OVOL2 (ovo like zinc finger 2)
- GSK3B (glycogen synthase kinase 3 beta)
- SFRP1 (secreted frizzled related protein 1)
- KAT8 (lysine acetyltransferase 8)
- VEGFA (vascular endothelial growth factor A)
- FOXA1 (forkhead box A1)
- VASN (vasorin)
- ADIPOR1 (adiponectin receptor 1)
- DSG2 (desmoglein 2)
- SDHAF2 (succinate dehydrogenase complex assembly factor 2)
- EFNA1 (ephrin A1)
- SPRY1 (sprouty RTK signaling antagonist 1)
- MARK1 (microtubule affinity regulating kinase 1)
- SPRED2 (sprouty related EVH1 domain containing 2)
- IL17RD (interleukin 17 receptor D)
- DAB2IP (DAB2 interacting protein)
- MAD2L2 (mitotic arrest deficient 2 like 2)
- SPRY2 (sprouty RTK signaling antagonist 2)
- FBXO11 (F-box protein 11)
- FOXA2 (forkhead box A2)

Further genes annotated to more specific terms (2):
NOG, TGFB2
